# Mouse Motor Cortex-cross-species cluster-Layer 6 Glutamatergic Neuron, Intratelencephalon-Projecting 2

Organism: Mus musculus
Source: Enrichr library Azimuth 2023
Set type: marker genes of a cell type
Resource: https://azimuth.hubmapconsortium.org/

Genes (9):
- Cdh9 (cadherin 9)
- Nell2 (NEL-like 2)
- C1ql3 (C1q-like 3)
- Rasgef1b (RasGEF domain family, member 1B)
- Cplx2 (complexin 2)
- Pcdh7 (protocadherin 7)
- Pcsk2 (proprotein convertase subtilisin/kexin type 2)
- Dcc (DCC netrin 1 receptor)
- Chrm2 (cholinergic receptor, muscarinic 2, cardiac)
